# ABarpaaap

Organism: Caenorhabditis elegans
Source: Alliance of Genome Resources curated wild-type expression

embryonic cell

Genes expressed here (3):
- egl-18 (Putative transcription factor egl-18): (Nematoda Life Stage, in situ reporter) PMID:11532911
- elt-6 (Transcription factor elt-6): (Nematoda Life Stage, in situ reporter) PMID:11532911
- hlh-2 (Helix-loop-helix protein hlh-2): (Nematoda Life Stage, immunohistochemistry) PMID:9187144

Identifier: WBbt:0006499
Parent terms: is a embryonic cell
